negative regulation of muscle cell apoptotic process
Macaca mulatta, Gene Ontology annotations

Any process that decreases the rate or frequency of muscle cell apoptotic process, a form of programmed cell death induced by external or internal signals that trigger the activity of proteolytic caspases whose actions dismantle a muscle cell and result in its death.

Identifier: GO:0010656
Parent terms: is a regulation of muscle cell apoptotic process; is a negative regulation of apoptotic process
Regulates: negatively regulates muscle cell apoptotic process
Child terms with annotated genes: negative regulation of striated muscle cell apoptotic process (10); negative regulation of smooth muscle cell apoptotic process (8)
Aspect: biological process
Evidence codes: IEA electronic annotation

Genes annotated directly (2):
- ALOX12 (arachidonate 12-lipoxygenase, 12S type): involved in, IEA
- ZC3H12A (zinc finger CCCH-type containing 12A): involved in, IEA

Further genes annotated to more specific terms (18):
ADRB2, APOH, ATP5IF1, BAG3, DIPK2A, DNMT1, ESR1, GATA4, GPR35, GRIA4, HAND2, IGF1, LRP6, LYPD3, MDK, NKX2-5, NOL3, PPP1R10
